Testosterone Measurement
Homo sapiens, Harmonizome dataset DisGeNET Gene-Phenotype Associations

is a quantification of testosterone, typically in serum. Testosterone is a steroid hormone. (Experimental Factor Ontology, EFO_0004908)

Link: https://www.disgenet.org/browser/0/1/0/C0523912
Set type: phenotype
Association: gene-phenotype associations curated from genetic association studies
Measurement: genetic association by data aggregation from genome-wide association and other genetic association studies

Genes (14):
- ATP1B2 (ATPase Na+/K+ transporting subunit beta 2)
- FGF11 (fibroblast growth factor 11)
- IL1R2 (interleukin 1 receptor type 2)
- MPDU1 (mannose-P-dolichol utilization defect 1)
- POLR2A (RNA polymerase II subunit A)
- REEP3 (receptor accessory protein 3)
- SHBG (sex hormone binding globulin)
- TNFSF12 (TNF superfamily member 12)
- TNFSF12-TNFSF13 (TNFSF12-TNFSF13 readthrough)
- WRAP53 (WD repeat containing antisense to TP53)
- ZBTB4 (zinc finger and BTB domain containing 4)
- ZKSCAN5 (zinc finger with KRAB and SCAN domains 5)
- ZNF394 (zinc finger protein 394)
- ZNF789 (zinc finger protein 789)
